Organism: Mus musculus
Source: miEAA, GO Annotations indirect mature

microRNAs (3):
- mmu-miR-7b-5p
- mmu-miR-425-5p
- mmu-miR-34b-5p

microRNA set: viral genome replication (GO:0019079)
